Organism: Mus musculus
Source: miEAA, GO Annotations indirect mature

microRNAs (159):
mmu-miR-1971, mmu-miR-216b-5p, mmu-miR-194-5p, mmu-miR-466d-3p, mmu-miR-712-5p, mmu-miR-455-3p, mmu-miR-292a-5p, mmu-miR-1a-3p, mmu-miR-26a-5p, mmu-miR-3057-3p, mmu-miR-693-3p, mmu-miR-466m-3p, mmu-miR-15a-5p, mmu-miR-3102-5p, mmu-miR-5128, mmu-miR-323-5p, mmu-miR-19b-3p, mmu-miR-344d-3p, mmu-miR-802-5p, mmu-miR-301b-3p, mmu-miR-19a-3p, mmu-miR-9-5p, mmu-miR-30b-5p, mmu-miR-3058-5p, mmu-miR-30e-5p,
mmu-miR-466p-3p, mmu-let-7b-5p, mmu-miR-466a-3p, mmu-miR-471-3p, mmu-miR-466f-3p, mmu-miR-466e-3p, mmu-miR-466n-3p, mmu-miR-466g, mmu-miR-129-1-3p, mmu-miR-1938, mmu-miR-541-5p, mmu-miR-3572-3p, mmu-miR-3473c, mmu-miR-466i-5p, mmu-miR-324-3p, mmu-miR-3095-3p, mmu-miR-704, mmu-miR-425-5p, mmu-miR-297b-3p, mmu-miR-1192, mmu-miR-129-2-3p, mmu-miR-298-5p, mmu-miR-677-5p, mmu-miR-106b-5p, mmu-miR-743b-3p,
mmu-miR-1896, mmu-miR-466i-3p, mmu-miR-467f, mmu-miR-495-3p, mmu-miR-3062-5p, mmu-miR-467g, mmu-miR-488-3p, mmu-miR-150-5p, mmu-miR-302a-3p, mmu-miR-21a-5p, mmu-miR-706, mmu-miR-216a-5p, mmu-miR-5101, mmu-miR-466d-5p, mmu-miR-7b-5p, mmu-miR-3064-5p, mmu-miR-421-3p, mmu-miR-124-5p, mmu-miR-146a-5p, mmu-miR-181a-5p, mmu-miR-743a-3p, mmu-miR-758-3p, mmu-miR-20b-5p, mmu-miR-2136, mmu-miR-105,
mmu-miR-679-3p, mmu-miR-709, mmu-miR-804, mmu-miR-5126, mmu-miR-297a-5p, mmu-miR-34b-5p, mmu-miR-133a-5p, mmu-miR-153-3p, mmu-miR-291a-3p, mmu-miR-466l-3p, mmu-miR-142a-3p, mmu-miR-1955-3p, mmu-miR-302b-3p, mmu-miR-665-3p, mmu-miR-205-5p, mmu-miR-17-5p, mmu-miR-3085-3p, mmu-miR-5125, mmu-miR-329-3p, mmu-miR-1264-3p, mmu-miR-1195, mmu-miR-3083-5p, mmu-miR-290a-3p, mmu-miR-883a-5p, mmu-miR-290a-5p,
mmu-miR-149-5p, mmu-miR-5113, mmu-miR-362-3p, mmu-miR-466l-5p, mmu-miR-672-5p, mmu-miR-3089-5p, mmu-miR-125b-5p, mmu-miR-1199-5p, mmu-miR-362-5p, mmu-miR-1197-3p, mmu-miR-883b-3p, mmu-miR-302d-3p, mmu-miR-1981-5p, mmu-miR-212-3p, mmu-miR-1b-5p, mmu-miR-3108-5p, mmu-miR-669b-5p, mmu-miR-466o-3p, mmu-miR-686, mmu-miR-546, mmu-miR-30a-5p, mmu-miR-339-5p, mmu-miR-122-5p, mmu-miR-669m-3p, mmu-miR-223-3p,
mmu-miR-466k, mmu-miR-20a-5p, mmu-miR-3110-5p, mmu-miR-30c-5p, mmu-miR-292a-3p, mmu-miR-466q, mmu-miR-30d-5p, mmu-miR-467a-5p, mmu-miR-410-3p, mmu-miR-136-5p, mmu-miR-451a, mmu-miR-876-5p, mmu-miR-323-3p, mmu-miR-295-3p, mmu-miR-93-5p, mmu-miR-3065-5p, mmu-miR-294-3p, mmu-miR-542-3p, mmu-miR-206-3p, mmu-miR-1931, mmu-miR-669f-3p, mmu-miR-363-5p, mmu-miR-340-5p, mmu-miR-1897-3p, mmu-miR-875-3p,
mmu-miR-106a-5p, mmu-miR-466b-3p, mmu-miR-344e-3p, mmu-miR-466c-3p, mmu-miR-694, mmu-miR-3473b, mmu-miR-883a-3p, mmu-miR-5127, mmu-miR-544-5p

microRNA set: double-stranded RNA binding (GO:0003725)
